Organism: Xenopus tropicalis
Source: Gene Ontology annotations
Aspect: biological process
Evidence codes: IBA biological aspect of ancestor; IEA electronic annotation

Genes annotated directly (3):
- hmox2: involved in, IBA
- blvra (biliverdin reductase A): acts upstream of or within, IEA
- hmox1: involved in, IBA

GO term: heme catabolic process
The chemical reactions and pathways resulting in the breakdown of heme, any compound of iron complexed in a porphyrin (tetrapyrrole) ring.
Identifier: GO:0042167
Synonyms: haem catabolic process; haem catabolism; heme breakdown; heme catabolism; heme degradation
Parent terms: is a porphyrin-containing compound catabolic process; is a heme metabolic process; is a pigment catabolic process
